Organism: Homo sapiens
Source: Harmonizome dataset HMDB Metabolites of Enzymes
Set type: metabolite
Association: protein-metabolite associations by manual literature curation
Measurement: association by literature curation

Genes (108):
AWAT2 RASSF1 DAGLA CDC42BPG CIT CDS1 VAV3 PCYT1A DGKG VAV2 CDC42BPA PNPLA3 PLCH1 LPL PLCE1 PNPLA4 LIPE PLCZ1 PLEKHM1 PNLIPRP3 MYO9B PLPP1 LIPG UNC13C PLCB3
PLPP2 PGS1 CHPT1 SGMS2 DGAT2 CDS2 PRKCE PITPNM1 RASGRP2 PLCD4 DGKA DGKI PRKCZ RASGRP4 GMIP KSR1 DGKH PRKCH BRAF LIPF KSR2 AKAP13 CEL DGKQ RASGRP1
CDIPT ARHGEF28 DGKB SLC27A1 MOGAT1 PLPP3 PRKCG RAF1 AGK PRKCI PNLIPRP1 UNC13A PLCD3 PLCG1 ARHGAP45 PNLIP DEF8 TRPC7 DGAT1 PNLIPRP2 SGMS1 PLCB1 DGKE PRKD2 PRKCA
MOGAT2 PLCG2 PRKCB LIPC TRPC3 PLCB4 GAL3ST1 DGAT2L6 AWAT1 ROCK1 PLCH2 ARAF UNC13B PRKD3 PRKD1 DGKD DGKK ROCK2 CDC42BPB MOGAT3 PRKCQ TNS2 TRPC6 PLEKHM3 ARHGAP29
ARHGEF2 PLCB2 RAPGEF2 PLCD1 STAC3 PRKCD PNPLA2 DAGLB

Gene list: DG(14:1n5/0:0/20:1n9)
Link: http://www.hmdb.ca/metabolites/HMDB56138
